Organism: Homo sapiens
Source: Enrichr library Rummagene kinases
Set type: gene sets mined from supplementary tables of open-access papers
Resource: https://rummagene.com/

Genes (27):
- AFDN (afadin, adherens junction formation factor)
- AFF4 (ALF transcription elongation factor 4)
- ARNT (aryl hydrocarbon receptor nuclear translocator)
- BRD8 (bromodomain containing 8)
- CNTRL (centriolin)
- DYRK1A (dual specificity tyrosine phosphorylation regulated kinase 1A)
- EIF4A2 (eukaryotic translation initiation factor 4A2)
- FANCD2 (FA complementation group D2)
- FANCE (FA complementation group E)
- GNAS (GNAS complex locus)
- MLLT10 (MLLT10 histone lysine methyltransferase DOT1L cofactor)
- MSH2 (mutS homolog 2)
- MSI2 (musashi RNA binding protein 2)
- NACA (nascent polypeptide associated complex subunit alpha)
- NF1 (neurofibromin 1)
- NPM1 (nucleophosmin 1)
- NSD2 (nuclear receptor binding SET domain protein 2)
- NUMA1 (nuclear mitotic apparatus protein 1)
- NUP214 (nucleoporin 214)
- PCM1 (pericentriolar material 1)
- PDE4DIP (phosphodiesterase 4D interacting protein)
- PICALM (phosphatidylinositol binding clathrin assembly protein)
- REL (REL proto-oncogene, NF-kB subunit)
- SUZ12 (SUZ12 polycomb repressive complex 2 subunit)
- TPM3 (tropomyosin 3)
- TRIM27 (tripartite motif containing 27)
- TTL (tubulin tyrosine ligase)

Gene list: PMC2784330-gb-2009-10-10-r115-S3.xls-novel Junctions - Pre HS-Target Gene MAP3K14
Study: PMC2784330
